Disease: embryonal carcinoma
Species: Rattus norvegicus
Database: Rat Genome Database disease ontology annotations
Description: An embryonal cancer that is a type of germ cell tumour that is located in the ovaries or located in the testes.
Identifier: DOID:3308
Synonyms: embryonal carcinomas; primary extragonadal embryonal carcinoma
Parent terms: is a carcinoma; is a embryonal cancer
Child terms with annotated genes: embryonal rhabdomyosarcoma (27)
Evidence codes: ISO sequence orthology

Genes annotated directly (9):
- Afp (alpha-fetoprotein): ISO PMID:68943
- Ccna2 (cyclin A2): ISO PMID:14696091
- Chek2 (checkpoint kinase 2): ISO PMID:11593395
- Fgf8 (fibroblast growth factor 8): ISO PMID:11764380
- Inha (inhibin subunit alpha): ISO PMID:11720904
- Pou5f1 (POU class 5 homeobox 1): ISO PMID:17549357; ISO PMID:18045648
- Rb1 (RB transcriptional corepressor 1): ISO PMID:12754735
- Tnfrsf8 (TNF receptor superfamily member 8): ISO from CTD PMID:9111512
- Tnfsf8 (TNF superfamily member 8): ISO from CTD PMID:9111512

Further genes annotated to more specific terms (27):
Acvr1, Arid1a, Bcor, Braf, Bub1b, Cdkn2a, Ctnnb1, Dicer1, Dmd, Ep300, Fbxw7, Fgfr1, Fgfr4, Lrp1b, Map2k1, Myod1, Nf1, Notch1, Nras, Pik3ca, Ptch1, Ptpn11, Rras2, Setd2, Slc22a18,
Tp53, Yap1
